Organism: Mus musculus
Source: miEAA, GO Annotations indirect mature

microRNAs (77):
mmu-miR-5127, mmu-miR-1199-5p, mmu-miR-1192, mmu-miR-466m-5p, mmu-miR-150-5p, mmu-miR-302d-3p, mmu-miR-425-5p, mmu-miR-495-3p, mmu-miR-672-3p, mmu-miR-34b-5p, mmu-miR-124-3p, mmu-miR-375-3p, mmu-miR-181a-5p, mmu-miR-466q, mmu-miR-7578, mmu-miR-136-5p, mmu-miR-149-5p, mmu-miR-466n-5p, mmu-miR-27b-3p, mmu-miR-1896, mmu-miR-871-5p, mmu-miR-466i-5p, mmu-miR-24-3p, mmu-miR-3087-3p, mmu-miR-1195,
mmu-miR-3085-3p, mmu-miR-5125, mmu-miR-129-1-3p, mmu-miR-687, mmu-miR-713, mmu-miR-541-5p, mmu-miR-1897-5p, mmu-miR-466d-5p, mmu-miR-9-5p, mmu-miR-143-3p, mmu-miR-3089-5p, mmu-miR-15a-5p, mmu-miR-5104, mmu-miR-466j, mmu-miR-139-5p, mmu-miR-105, mmu-miR-302a-3p, mmu-miR-704, mmu-miR-467f, mmu-miR-3064-5p, mmu-miR-669m-5p, mmu-miR-294-3p, mmu-miR-466f-5p, mmu-miR-129-2-3p, mmu-miR-295-3p,
mmu-miR-5135, mmu-miR-466h-5p, mmu-miR-466k, mmu-miR-30a-5p, mmu-miR-466f-3p, mmu-miR-1981-5p, mmu-miR-3470b, mmu-miR-10b-5p, mmu-miR-3110-5p, mmu-miR-3100-3p, mmu-miR-669c-3p, mmu-miR-452-3p, mmu-miR-3082-5p, mmu-miR-377-3p, mmu-miR-291b-3p, mmu-miR-129-5p, mmu-miR-1971, mmu-miR-466l-5p, mmu-miR-30c-5p, mmu-miR-26a-5p, mmu-miR-3113-5p, mmu-miR-542-3p, mmu-miR-138-5p, mmu-miR-302b-3p, mmu-miR-342-3p,
mmu-miR-324-3p, mmu-miR-291a-3p

microRNA set: cellular response to gamma radiation (GO:0071480)
